Organism: Homo sapiens
Source: Harmonizome dataset DISEASES Text-mining Gene-Disease Association Evidence Scores
Set type: disease
Association: gene-disease associations from automated text-mining of biomedical literature
Measurement: association by text-mining

Genes (285):
TG, TRH, SLC26A4, TPO, TSHR, THRB, TXNRD2, CALCA, SERPINA7, PTH, SLC5A8, LGALS3, TSHB, IYD, SLC5A5, DUOX2, IGF1, RET, DUOXA2, PRL, BGLAP, GRPEL1, PAX8, ALPP, NKX2-1,
SLC26A2, ALPG, ALPL, SERINC5, SHBG, SEM1, KRT19, SST, DICER1, GJB2, ICAM1, DYNLT1, RNH1, PTEN, LYPD1, CCDC6, RGS12, QPCTL, FASLG, STT3A, ZCCHC12, PAAF1, NAALADL1, PCNA, DIO2,
IL1B, LPO, ALB, RHPN2, PTPN4, LRP2, IL6, TGFB1, CERS5, DUOXA1, GPX1, BMP8A, GPX5, RASSF7, GPX4, CLIC6, GNAS, TTR, IRX5, RASSF8, UNG, CD4, HLA-C, SNAI3, KCNE4,
ABR, LIN52, KCNJ10, ADCY2, TDG, IRX4, THRA, PICALM, INS, CTLA4, EFL1, KCNE5, GMPS, AUH, LRRN1, THEM5, RASSF6, ENPP2, IL1A, SLC6A7, TCIM, GAPDH, LGALS1, POMC, VILL,
ABHD16A, B3GAT1, CYS1, SULT1A3, HLA-DRB1, DUOX1, TNS1, SLC12A2, HBA2, GPR39, ADAT2, GCOM1, KCNE2, RLN2, FOS, CXCL10, NR3C1, VEGFA, PSME3, MEN1, KALRN, INTS11, IL2, GHRL, IRX1,
CP, SLC16A2, PRSS3, HRAS, GNAI3, F8, LGALS3BP, PRAMEF12, TF, RASSF3, FLNB, SNN, CD79A, HSP90B1, FOXI1, SERP1, SOD2, TSPAN1, SAV1, CCND1, LYZ, INSL3, NR2F6, CD40, PMF1,
GNPDA1, PDE1A, NCAM1, OPTC, SDHA, CD84, ESR1, RAB2A, IGFBP3, TNFSF9, CYREN, CD226, CD34, AP1G1, FBN2, MIR222, CTSB, PRDX2, SLC30A2, SECISBP2, RNASEH2A, GNB3, MMP23B, RXRB, CD19,
ST3GAL1, KRT20, RASSF2, SRRM2, TP53, GHRH, PROK1, SULT1A4, FGFR1, GAGE1, IFNA1, SMUG1, ERP29, GHSR, CAT, TRIM37, CASK, ACOX1, RAB3D, F7, SPTAN1, LNPEP, NLRP12, SIX4, PGD,
FRS2, CITED1, NOTCH1, GAGE12I, SPAG7, MCM3, ASPH, PCSK2, TRIB1, LGALS7B, PDGFA, HAT1, TMEM127, NGDN, SEL1L, HECA, ACAP3, UST, GP2, CHST14, CD3D, MGAM, KCNAB2, TOX, RXRA,
CRABP1, HES2, COL3A1, PRDM16, OSCAR, TSPY3, TSPY10, ST6GAL1, ANKRD11, IL16, PROK2, MRAP, CLEC4C, CD276, SDHAF2, CCL13, ID4, CXCL14, CFD, CHGA, SERPINA6, CYP1A2, MMP11, CYB5A, ID3,
UROD, HNMT, RPSA, VCAM1, SULT1A1, RASSF1, CYP24A1, HNRNPDL, CDIPT, NID1, VEGFC, GART, CASQ2, HNRNPC, CD58, PTMS, MCM8, CASQ1, ID2, OAT, AMELY, IL22, TNFSF4, PHB1, TPT1,
CLEC3A, CLEC2B, SERPINB6, LAMA2, MYCL, GAS6, SULT2B1, AMELX, MIR221, NDRG1

Set: goiter
Enlargement of the THYROID GLAND that may increase from about 20 grams to hundreds of grams in human adults. Goiter is observed in individuals with normal thyroid function (euthyroidism), thyroid deficiency ( HYPOTHYROIDISM), or hormone overproduction ( HYPERTHYROIDISM). Goiter may be congenital or acquired, sporadic or endemic ( GOITER, ENDEMIC). (Experimental Factor Ontology, EFO_0004283)
